ganglioside catabolic process
Xenopus tropicalis, Gene Ontology annotations

The chemical reactions and pathways resulting in the breakdown of ganglioside, a ceramide oligosaccharide carrying, in addition to other sugar residues, one or more sialic residues.

Identifier: GO:0006689
Synonyms: ganglioside breakdown; ganglioside catabolism; ganglioside degradation
Parent terms: is a ganglioside metabolic process; is a glycosphingolipid catabolic process; is a ceramide catabolic process
Aspect: biological process
Evidence codes: IBA biological aspect of ancestor; IEA electronic annotation

Genes annotated directly (4):
- glb1l (galactosidase beta 1 like): acts upstream of or within, IEA
- gm2a (GM2 ganglioside activator): acts upstream of or within, IEA | involved in, IBA
- LOC108644461 (ganglioside GM2 activator): acts upstream of or within, IEA | involved in, IBA
- LOC116409696 (ganglioside GM2 activator-like): acts upstream of or within, IEA | involved in, IBA

Genes annotated directly: involved in, IBA (6):
- hexb (hexosaminidase B (beta polypeptide))
- neu1 (neuraminidase 1 (lysosomal sialidase))
- neu3 (sialidase 3 (membrane sialidase) gene 1)
- neu3.2 (neuraminidase 3 (membrane sialidase) gene 2)
- neu3.3 (neuraminidase 3 (membrane sialidase) gene 3)
- neu4 (neuraminidase 4 (sialidase))
